PF382 HAEMATOPOIETIC AND LYMPHOID TISSUE
Homo sapiens, Enrichr library Cancer Cell Line Encyclopedia

Set type: genes highly expressed in a cancer cell line relative to other lines
Resource: https://portals.broadinstitute.org/ccle/home

Genes (372):
CD1D, KNTC1, SIX6, SPNS3, FANCI, LOC284551, LOC729296, ZMYM2, LOC100507530, CCDC15, KCND1, LOC147670, FAM193B, GNL1, H2BC3, ARPP21, NEMP1, DIDO1, ZNF529, CNTRL, GOLGA2P5, ZNF684, MSL2, TRAV13-1, YPEL1,
ZNF836, PITPNM2, SCAI, SPACDR, LOC100630918, YPEL4, LOC389043, RETN, DNTT, POLQ, N4BP2L2-IT2, TMEM143, FAM182B, ATP2A1, LOC100505491, NETO1, IL2RG, NOTCH1, ZNF382, H4C1, PIKFYVE, LOC100507111, JAKMIP1, DNHD1, YJEFN3,
CEP135, MTF2, PCBP3, PROZ, N4BP2L1, SH2D1A, RAG1, VAMP1, EFCAB5, UBASH3A, NKAIN4, THEMIS, TMEM71, TRAV6, SEPTIN1, CD300A, H2BC8, ZNF548, RAB37, ANGPTL6, HAUS5, DIAPH1, CD1E, LIG4, ABHD18,
FLJ38379, ZGRF1, CARF, KCTD1, KLHDC1, LOC641518, RHOXF1, LOC100128288, SENP7, LOC728743, NR2C1, PTAR1, NKD2, HAR1A, ATP2A3, SUGT1P3, FOXD2-AS1, MFAP4, SPINK2, RCBTB2, LOC79015, C17orf67, CASC15, CCR9, ICOS,
SLC30A4, PRKD2, STAT5B, CCND3, LOC100132356, TESPA1, TBC1D10C, NKTR, H3C3, TAL1, H3C1, ZNF445, TUBGCP6, BRCA2, LOC51145, KRT2, HDAC6, FLJ16779, APRG1, CHI3L2, TMEM132D, ITGB1BP2, LINC01550, SAP25, LOC255512,
CD2, LOC440117, SPAG5-AS1, ARHGAP19-SLIT1, GIMAP1, ITGAL, DCAF1, H4C5, CEP128, LOC100130503, CD40LG, VIPR2, MIR29C, LINC02210, LAX1, KCNA3, PVRIG, LCK, TRIM36, AGER, LOC100506379, ZNF101, MYO7B, RAD54L, ATG16L2,
LAMB2P1, CR2, LOC100289187, GSDMB, NDST3, CD247, NTN5, HDAC4, KCTD19, ARIH2OS, TRBC2, ZNF22-AS1, TRAT1, MXD3, GDF9, LOC100652952, TOX, CD69, PPP1R1C, CD1A, LOC100128071, SLAMF6, TMIGD2, H4C6, ZNF493,
TTF1, CARINH, LOC100130357, LAT, DHX58, PEX5L, LOC149086, ARHGAP4, LCP2, GLB1L3, CD28, LOC646576, NR2C2, LOC100507600, TMEM8B, LOC257358, CXorf65, ATRNL1, DTX1, ITIH4, LOC100506168, TMEM86B, CIT, LEF1, SFI1,
HCG27, MYO1G, ARMH1, AGO4, ADAMTS17, LINC00528, NT5M, SEC31B, GPR174, ZAP70, ANXA2R, TRPC3, PAN3-AS1, LOC100507322, H2BC13, CCNT2, USP20, LINC03040, LAIR1, SCARNA17, PRKCB, THAP9, MED12L, PRKCQ, GRAP2,
CD8A, LOC100129858, LOC100129195, LOC728606, MKI67, FAM13A-AS1, IFNA6, NEDD1, ZNF852, PLEKHH2, CHST12, CYTH2, ZNF563, ZNF519, H4C4, CDK5RAP3, EPHB6, SLC4A7, AIF1, LOC100652912, SLA, PLXDC1, GPRASP1, H3C2, H3C7,
CD1C, ARHGAP19, GRK3, C21orf58, CD3G, TSHR, TRAF6, RORB, SDE2, GIMAP7, NUDT9P1, XK, LOC100506496, OGN, CASTOR3P, ATAD5, CTC1, LOC400027, SPICE1, PABIR3, SLC32A1, RAD21-AS1, CNTROB, CEP57, H4C13,
ALDH1A2, ULBP1, SUGP2, H4C2, ZNF491, STMN1, LINC00324, SVOPL, SLIT1, CCDC14, TSPOAP1, RDM1, ATXN7, OBSCN, MELTF-AS1, MSS51, HHIP, RNF168, HACE1, ATXN2L, ACAP1, H2AC16, LOC284440, BARD1, DCP2,
TCF7, SLC7A3, TTC16, LOC100506776, AMT, C9, CCDC150, CD3E, LOC100216546, KCNAB3, TENM1, TSPAN7, PAN2, ZC3H6, LOC100128590, LOC221442, DIP2A, FAM184B, H3C11, LDLRAD4, BCL11B, LOC100652787, MAL, GNRH1, NSD2,
LOC284798, CD3D, ERCC6L2, AHSA2P, LOC554206, ATP6AP1L, CDT1, CD5, RMST, FYB1, CRYGS, SYCE2, ELOVL4, C14orf39, TFDP2, TRAC, LOC100506124, CEP152, LOC100507429, RUNX1, ARHGEF7, PTCRA, IL4, CDKN2D, LOC100131347,
CELF5, USP44, ARHGAP9, METTL14, GAL3ST4, ZFP14, PLCL1, CD1B, RBM33, KIF14, KIF15, CD6, LOC100507398, PLCG1, ITK, EFCAB12, SAXO4, ADAM33, SH2D3C, LRRC36, PGGHG, GTF3C5
